# regulation of skeletal muscle contraction by calcium ion signaling

Organism: Homo sapiens
Source: Gene Ontology annotations
Aspect: biological process
Evidence codes: IBA biological aspect of ancestor

Any process that modulates the frequency, rate or extent of skeletal muscle contraction by changing the calcium ion signals that trigger contraction.

Genes annotated directly (1):
- DMPK (DM1 protein kinase): involved in, IBA

Further genes annotated to more specific terms (6):
- DMD (dystrophin)
- PRKD1 (protein kinase D1)
- GSTM2 (glutathione S-transferase mu 2)
- GSTO1 (glutathione S-transferase omega 1)
- FKBP1A (FKBP prolyl isomerase 1A)
- CASQ1 (calsequestrin 1)

Identifier: GO:0014722
Synonyms: regulation of skeletal muscle contraction by calcium ion signalling
Parent terms: is a regulation of skeletal muscle contraction; is a calcium-mediated signaling
Child terms with annotated genes: regulation of skeletal muscle contraction by modulation of calcium ion sensitivity of myofibril (1); regulation of skeletal muscle contraction by regulation of release of sequestered calcium ion (5)
